# middle cerebral artery infarction

Organism: Xenopus tropicalis
Source: Alliance of Genome Resources disease annotations
Evidence codes: IEA electronic annotation

NECROSIS occurring in the MIDDLE CEREBRAL ARTERY distribution system which brings blood to the entire lateral aspects of each CEREBRAL HEMISPHERE. Clinical signs include impaired cognition; APHASIA; AGRAPHIA; weak and numbness in the face and arms, contralaterally or bilaterally depending on the infarction.

Associated genes (149):
- ace (angiotensin I converting enzyme): implicated via orthology, IEA based on Ace (Rno)
- ace2 (angiotensin converting enzyme 2): marker via orthology, IEA based on Ace2 (Rno)
- agt (angiotensinogen): marker via orthology, IEA based on Agt (Rno)
- aifm1 (apoptosis inducing factor, mitochondria associated 1): marker via orthology, IEA based on Aifm1 (Rno)
- ak1 (adenylate kinase 1): marker via orthology, IEA based on Ak1 (Rno)
- alb (albumin): implicated via orthology, IEA based on ALB (Hsa)
- ap2b1 (adaptor related protein complex 2 subunit beta 1): marker via orthology, IEA based on Ap2b1 (Rno)
- apaf1 (apoptotic peptidase activating factor 1): marker via orthology, IEA based on Apaf1 (Rno)
- apcs.2 (amyloid P component, serum, gene 2): implicated via orthology, IEA based on CRP (Hsa)
- apcs.3 (amyloid P component, serum gene 1): implicated via orthology, IEA based on CRP (Hsa)
- apoe (apolipoprotein E): implicated via orthology, IEA based on Apoe (Rno)
- app (amyloid beta precursor protein): marker via orthology, IEA based on App (Rno)
- aqp4 (aquaporin 4): marker via orthology, IEA based on Aqp4 (Rno)
- arc (activity-regulated cytoskeleton-associated protein): marker via orthology, IEA based on Arc (Rno)
- bad (BCL2 associated agonist of cell death): implicated via orthology, IEA based on Bad (Rno)
- bax (BCL2-associated X protein): marker via orthology, IEA based on Bax (Rno)
- bcan (brevican): marker via orthology, IEA based on Bcan (Rno)
- bcl2 (B-cell CLL/lymphoma 2): marker via orthology, IEA based on Bcl2 (Rno)
- bdnf (brain-derived neurotrophic factor): marker via orthology, IEA based on Bdnf (Rno)
- becn1 (beclin 1, autophagy related): implicated via orthology, IEA based on Becn1 (Rno)
- bnip3 (BCL2/adenovirus E1B 19kDa interacting protein 3): marker via orthology, IEA based on Bnip3 (Rno)
- bnip3l (BCL2/adenovirus E1B 19kDa interacting protein 3-like): marker via orthology, IEA based on Bnip3l (Rno)
- c3 (complement C3): marker via orthology, IEA based on C3 (Rno)
- calcb (calcitonin-related polypeptide beta): marker via orthology, IEA based on Calca (Rno)
- camk2a (calcium/calmodulin dependent protein kinase (CaM kinase) II alpha): marker via orthology, IEA based on Camk2a (Rno)
- casp3.2 (caspase 3, gene 2): marker via orthology, IEA based on Casp3 (Rno)
- casp6 (caspase 6): marker via orthology, IEA based on Casp6 (Rno)
- casp9 (caspase 9): marker via orthology, IEA based on Casp9 (Rno)
- cd86 (T-lymphocyte activation antigen CD86): marker via orthology, IEA based on Cd86 (Rno)
- cldn5 (claudin 5 (transmembrane protein deleted in velocardiofacial syndrome)): marker via orthology, IEA based on Cldn5 (Rno)
- creb1 (cAMP responsive element binding protein 1): implicated via orthology, IEA based on Creb1 (Rno)
- crh (corticotropin releasing hormone): marker via orthology, IEA based on Crh (Rno)
- crh.2 (corticotropin releasing hormone gene 2): marker via orthology, IEA based on Crh (Rno)
- crp.1 (C-reactive protein, pentraxin-related, gene 1): implicated via orthology, IEA based on CRP (Hsa)
- crp.2 (C-reactive protein, pentraxin-related, gene 2): implicated via orthology, IEA based on CRP (Hsa)
- crtc1 (CREB regulated transcription coactivator 1): marker via orthology, IEA based on Crtc1 (Rno)
- csf3 (colony stimulating factor 3): implicated via orthology, IEA based on CSF3 (Hsa) | marker via orthology, IEA based on Csf3 (Rno)
- cxcl10 (C-X-C motif chemokine ligand 10): implicated via orthology, IEA based on CXCL10 (Hsa)
- cxcl9 (C-X-C motif chemokine ligand 9): implicated via orthology, IEA based on CXCL10 (Hsa)
- cxcr3.2 (C-X-C motif chemokine receptor 3 gene 2): marker via orthology, IEA based on Cxcr3 (Rno)
- dicer1 (dicer 1, ribonuclease III): marker via orthology, IEA based on Dicer1 (Rno)
- dnmt3a (DNA (cytosine-5-)-methyltransferase 3 alpha): implicated via orthology, IEA based on Dnmt3a (Rno)
- dynll1 (dynein light chain LC8-type 1): marker via orthology, IEA based on Dynll1 (Rno)
- egr1 (early growth response 1): marker via orthology, IEA based on Egr1 (Rno)
- egr2 (early growth response 2): marker via orthology, IEA based on Egr2 (Rno)
- egr4 (early growth response 4): marker via orthology, IEA based on Egr4 (Rno)
- eif2s1 (eukaryotic translation initiation factor 2 subunit alpha): implicated via orthology, IEA based on Eif2s1 (Rno)
- epcam (epithelial cell adhesion molecule): marker via orthology, IEA based on Epcam (Rno)
- epn1 (epsin 1): marker via orthology, IEA based on Epn1 (Rno)
- epo (erythropoietin): implicated via orthology, IEA based on EPO (Hsa)
- ercc6 (excision repair cross-complementation group 6): marker via orthology, IEA based on Ercc6 (Rno)
- f12 (coagulation factor 12 (Hageman factor)): implicated via orthology, IEA based on F12 (Hsa)
- fadd (Fas associated via death domain): marker via orthology, IEA based on Fadd (Rno)
- fgf2 (fibroblast growth factor 2): marker via orthology, IEA based on Fgf2 (Rno)
- gap43 (growth associated protein 43): marker via orthology, IEA based on Gap43 (Rno)
- gapdh (glyceraldehyde-3-phosphate dehydrogenase): implicated via orthology, IEA based on Gapdh (Rno)
- gch1 (GTP cyclohydrolase 1): marker via orthology, IEA based on Gch1 (Rno)
- gdnf (glial cell derived neurotrophic factor): implicated via orthology, IEA based on Gdnf (Rno)
- ghrl (ghrelin): implicated via orthology, IEA based on Ghrl (Rno)
- ghsr (growth hormone secretagogue receptor): implicated via orthology, IEA based on Ghsr (Rno)
- grin1 (glutamate ionotropic receptor NMDA type subunit 1): marker via orthology, IEA based on Grin1 (Rno)
- grin2a (glutamate receptor, ionotropic, N-methyl D-aspartate 2A): marker via orthology, IEA based on Grin2a (Rno)
- grin2b (glutamate receptor, ionotropic, N-methyl D-aspartate 2B): marker via orthology, IEA based on Grin2b (Rno)
- grin3a (glutamate receptor, ionotropic, N-methyl-D-aspartate 3A): marker via orthology, IEA based on Grin3a (Rno)
- grin3b (glutamate receptor, ionotropic, N-methyl-D-aspartate 3B): marker via orthology, IEA based on Grin3b (Rno)
- grpel1 (GrpE-like 1, mitochondrial): marker via orthology, IEA based on Grpel1 (Rno)
- gsk3b (glycogen synthase kinase 3 beta): implicated via orthology, IEA based on Gsk3b (Rno)
- hamp (hepcidin 1): marker via orthology, IEA based on Hamp (Rno)
- has2 (hyaluronan synthase 2): marker via orthology, IEA based on Has2 (Rno)
- hdac4 (histone deacetylase 4): marker via orthology, IEA based on Hdac4 (Rno)
- hdac5 (histone deacetylase 5): marker via orthology, IEA based on Hdac5 (Rno)
- hdac9 (histone deacetylase 9): marker via orthology, IEA based on Hdac9 (Rno)
- hif1a (hypoxia inducible factor 1 subunit alpha): implicated via orthology, IEA based on Hif1a (Rno)
- hmgb1 (high mobility group box 1): marker via orthology, IEA based on Hmgb1 (Rno)
- hmox1 (heme oxygenase 1): marker via orthology, IEA based on Hmox1 (Rno) | implicated via orthology, IEA based on HMOX1 (Hsa), Hmox1 (Rno)
- hspa4 (heat shock protein family A (Hsp70) member 4): implicated via orthology, IEA based on Hspa4 (Rno)
- htra2 (htra serine peptidase 2): marker via orthology, IEA based on Htra2 (Rno)
- hvcn1 (hydrogen voltage gated channel 1): implicated via orthology, IEA based on Hvcn1 (Rno)
- il1b (interleukin 1 beta): marker via orthology, IEA based on Il1b (Rno)
- il6 (interleukin 6): marker via orthology, IEA based on Il6 (Rno)
- ireb2 (iron responsive element binding protein 2): marker via orthology, IEA based on Ireb2 (Rno)
- irf4 (interferon regulatory factor 4): marker via orthology, IEA based on Irf4 (Rno)
- kcnn4 (potassium channel, calcium activated intermediate/small conductance subfamily N alpha, member 4): implicated via orthology, IEA based on Kcnn4 (Rno)
- lig3 (ligase III, DNA, ATP-dependent): marker via orthology, IEA based on Lig3 (Rno)
- LOC100485927 (toll-like receptor 2 type-2): marker via orthology, IEA based on Tlr2 (Rno)
- LOC100487834 (aquaporin-4): marker via orthology, IEA based on Aqp4 (Rno)
- LOC100491668 (eukaryotic translation initiation factor 2 subunit 1): implicated via orthology, IEA based on Eif2s1 (Rno)
- LOC100491968 (complement C3): marker via orthology, IEA based on C3 (Rno)
- LOC100492134 (complement C3): marker via orthology, IEA based on C3 (Rno)
- LOC100492966 (A.superbus venom factor 1): marker via orthology, IEA based on C3 (Rno)
- LOC100494223 (protein S100-B): marker via orthology, IEA based on S100b (Rno)
- LOC100497762 (complement C3): marker via orthology, IEA based on C3 (Rno)
- LOC100497914 (complement C3): marker via orthology, IEA based on C3 (Rno)
- LOC101734099 (complement C3): marker via orthology, IEA based on C3 (Rno)
- LOC105946938 (interleukin-1 beta-like): marker via orthology, IEA based on Il1b (Rno)
- LOC108646250 (complement C3): marker via orthology, IEA based on C3 (Rno)
- mag (myelin associated glycoprotein): implicated via orthology, IEA based on Mag (Rno)
- mapk1 (mitogen-activated protein kinase 1): implicated via orthology, IEA based on Mapk1 (Rno)
- mapt (microtubule associated protein tau): marker via orthology, IEA based on Mapt (Rno)
- mmp9.2 (matrix metallopeptidase 9 gene 2): marker via orthology, IEA based on Mmp9 (Rno)
- mt3 (metallothionein-like): marker via orthology, IEA based on Mt3 (Rno)
- mtor (mechanistic target of rapamycin kinase): implicated via orthology, IEA based on Mtor (Rno)
- nae1 (NEDD8 activating enzyme E1 subunit 1): marker via orthology, IEA based on Nae1 (Rno)
- nampt (nicotinamide phosphoribosyltransferase): implicated via orthology, IEA based on Nampt (Rno)
- ncam1 (neural cell adhesion molecule 1): implicated via orthology, IEA based on NCAM1 (Hsa), Ncam1 (Rno)
- nfe2l2 (NFE2 like bZIP transcription factor 2): implicated via orthology, IEA based on Nfe2l2 (Rno)
- nfkbia (NFKB inhibitor alpha): marker via orthology, IEA based on Nfkbia (Rno)
- ngf (nerve growth factor): implicated via orthology, IEA based on Ngf (Rno)
- ngfr (nerve growth factor receptor): implicated via orthology, IEA based on Ngfr (Rno)
- nos2 (nitric oxide synthase 2): marker via orthology, IEA based on Nos2 (Rno)
- nox1 (NADPH oxidase 1): marker via orthology, IEA based on Nox1 (Rno)
- nqo1 (NAD(P)H dehydrogenase, quinone 1): marker via orthology, IEA based on Nqo1 (Rno)
- nrg1 (neuregulin 1): implicated via orthology, IEA based on NRG1 (Hsa)
- ntrk2 (neurotrophic receptor tyrosine kinase 2): marker via orthology, IEA based on Ntrk2 (Rno)
- ogg1 (8-oxoguanine DNA glycosylase): marker via orthology, IEA based on Ogg1 (Rno)
- park7 (parkinson protein 7): implicated via orthology, IEA based on PARK7 (Hsa)
- parp1 (poly(ADP-ribose) polymerase 1): marker via orthology, IEA based on Parp1 (Rno)
- pawr (PRKC, apoptosis, WT1, regulator): marker via orthology, IEA based on Pawr (Rno)
- pdgfra (platelet derived growth factor receptor alpha): implicated via orthology, IEA based on Pdgfra (Rno)
- pdgfrb (platelet-derived growth factor receptor, beta polypeptide): implicated via orthology, IEA based on Pdgfrb (Rno)
- plat (plasminogen activator, tissue): marker via orthology, IEA based on Plat (Rno)
- polb (polymerase (DNA directed), beta): marker via orthology, IEA based on Polb (Rno)
- prkcg (protein kinase C gamma): marker via orthology, IEA based on PRKCG (Hsa)
- prtn3 (proteinase 3): implicated via orthology, IEA based on Elane (Rno)
- ptprz1 (protein tyrosine phosphatase, receptor type Z1): marker via orthology, IEA based on Ptprz1 (Rno)
- rbfox3 (RNA binding fox-1 homolog 3): marker via orthology, IEA based on Rbfox3 (Rno)
- rgma (repulsive guidance molecule BMP co-receptor a): marker via orthology, IEA based on Rgma (Rno)
- rpl28 (ribosomal protein L28): marker via orthology, IEA based on Rpl28 (Rno)
- runx1 (RUNX family transcription factor 1): implicated via orthology, IEA based on Runx1 (Rno)
- serpine1 (serpin peptidase inhibitor, clade E (nexin, plasminogen activator inhibitor type 1), member 1): marker via orthology, IEA based on Serpine1 (Rno)
- serpinf1 (serpin peptidase inhibitor, clade F (alpha-2 antiplasmin, pigment epithelium derived factor), member 1): implicated via orthology, IEA based on Serpinf1 (Rno)
- shh (sonic hedgehog): implicated via orthology, IEA based on SHH (Hsa)
- sirt1 (sirtuin 1): implicated via orthology, IEA based on Sirt1 (Rno)
- slc12a2 (solute carrier family 12 member 2): implicated via orthology, IEA based on Slc12a2 (Rno) | marker via orthology, IEA based on SLC12A2 (Hsa)
- slc1a2 (solute carrier family 1 member 2): marker via orthology, IEA based on Slc1a2 (Rno)
- slc2a1 (solute carrier family 2 (facilitated glucose transporter), member 1): marker via orthology, IEA based on Slc2a1 (Rno)
- slc9a1 (solute carrier family 9 member 1): implicated via orthology, IEA based on Slc9a1 (Rno)
- smo (smoothened, frizzled class receptor): implicated via orthology, IEA based on Smo (Rno)
- snap91 (synaptosome associated protein 91kDa): marker via orthology, IEA based on Snap91 (Rno)
- sod1 (superoxide dismutase 1): implicated via orthology, IEA based on Sod1 (Rno)
- tgfb1 (transforming growth factor beta 1): marker via orthology, IEA based on Tgfb1 (Rno)
- th (tyrosine hydroxylase): marker via orthology, IEA based on Th (Rno)
- tlr2 (toll like receptor 2): marker via orthology, IEA based on Tlr2 (Rno)
- tnf (tumor necrosis factor): implicated via orthology, IEA based on Tnf (Rno) | marker via orthology, IEA based on Tnf (Rno)
- tnfrsf1a (TNF receptor superfamily member 1A): implicated via orthology, IEA based on Tnfrsf1a (Rno)
- upp1 (uridine phosphorylase 1): marker via orthology, IEA based on Upp1 (Rno)
- vegfa (vascular endothelial growth factor A): implicated via orthology, IEA based on Vegfa (Rno)
- vegfb (vascular endothelial growth factor B): implicated via orthology, IEA based on Vegfa (Rno)
- xrcc1 (X-ray repair complementing defective repair in Chinese hamster cells 1): marker via orthology, IEA based on Xrcc1 (Rno)

Identifier: DOID:3525
Synonyms: cerebral infarction, middle cerebral artery; Left Middle Cerebral Artery Infarction; MCA Infarction; MCAO; Middle Cerebral Artery Circulation Infarction; Middle Cerebral Artery Embolic Infarction
Parent terms: is a cerebral infarction; is a cerebral arterial disease
